Organism: Homo sapiens
Source: Gene Ontology annotations
Aspect: biological process
Evidence codes: IBA biological aspect of ancestor; IEA electronic annotation; IMP mutant phenotype

Genes annotated directly (2):
- TENT4A (terminal nucleotidyltransferase 4A): involved in, IBA
- TENT4B (terminal nucleotidyltransferase 4B): involved in, IMP (has input RNAcentral:URS00004A7003_9606; part of negative regulation of telomere maintenance via telomerase) PMID:26950371; IBA; IEA

GO term: polyadenylation-dependent ncRNA catabolic process
The chemical reactions and pathways resulting in the breakdown of a noncoding RNA (ncRNA) molecule, initiated by the enzymatic addition of a sequence of adenylyl residues (polyadenylation) at the 3' end the target ncRNA.
Identifier: GO:0043634
Parent terms: is a polyadenylation-dependent RNA catabolic process
